mitochondrial seryl-tRNA aminoacylation
Sus scrofa, Gene Ontology annotations

The process of coupling serine to seryl-tRNA in a mitochondrion, catalyzed by seryl-tRNA synthetase. In tRNA aminoacylation, the amino acid is first activated by linkage to AMP and then transferred to either the 2'- or the 3'-hydroxyl group of the 3'-adenosine residue of the tRNA.

Identifier: GO:0070158
Parent terms: is a seryl-tRNA aminoacylation; is a tRNA aminoacylation for mitochondrial protein translation
Aspect: biological process
Evidence codes: IBA biological aspect of ancestor

Genes annotated directly (1):
- SARS2 (seryl-tRNA synthetase 2, mitochondrial): involved in, IBA
